multisystem proteinopathy
Xenopus tropicalis, Alliance of Genome Resources disease annotations

A motor neuron disease that has material basis in some inheritance and affects muscle, bone, and the nervous system.

Identifier: DOID:070355
Parent terms: is a motor neuron disease
Evidence codes: IEA electronic annotation

Associated genes (1):
- yars1 (tyrosyl-tRNA synthetase 1): implicated via orthology, IEA based on TYS1 (Sce)
